Organism: Caenorhabditis elegans
Source: WormEnrichr library GO Biological Process GeneRIF Predicted zscore
Set type: genes predicted for the term from their co-expression with genes already linked to it

Genes (200):
clip-1, srsy-2, tax-6, cdka-1, gcy-15, pdfr-1, madd-4, unc-104, F54G2.1, unc-14, rpy-1, pde-1, ncx-4, unc-80, seb-3, mec-4, nrsn-1, kin-29, W05H12.1, syd-1, tyra-3, nhr-88, unc-31, acy-1, pitp-1,
kcnl-3, egl-21, F57C7.4, twk-43, F20D6.8, frm-3, ckr-2, xbx-5, C03H5.6, ZC581.9, nca-2, lge-1, jph-1, bug-1, gbb-1, cpna-5, unc-10, ida-1, pghm-1, slo-2, amt-3, lec-3, tpa-1, unc-79, rab-3,
Y54G2A.26, trp-2, nhr-1, unc-41, glr-5, aat-5, tag-180, tmem-132, mgl-3, npr-2, ptp-3, marc-5, rgs-6, lgc-39, F32B5.7, sad-1, unc-36, rhgf-1, egl-19, F21D12.3, mpz-1, gpcp-1, kin-1, egl-8, sbt-1,
daf-5, gar-2, trp-1, qui-1, glb-24, dyn-1, pef-1, kcnl-1, lin-14, dgk-5, nep-11, unc-1, Y73F8A.5, nep-21, rimb-1, T12A7.2, dgk-1, sol-1, rbf-1, nlp-14, dmsr-1, ubc-17, tbc-8, unc-7, daf-37,
lgc-56, arcp-1, ckk-1, mec-1, dmsr-8, pll-1, ZK265.7, F19C6.3, K05F1.6, clh-2, sul-2, nrx-1, F10E7.9, shk-1, gbb-2, gfrl-1, dop-2, jip-1, dgk-3, F28E10.1, unc-18, dop-5, lev-10, unc-49, snt-4,
unc-103, abts-3, che-12, inx-1, shl-1, cab-1, nhr-157, H01G02.3, unc-77, ilcr-1, cha-1, hda-4, sipa-1, camt-1, mef-2, eat-4, mfsd-6, exp-2, pde-4, mgl-2, klp-4, olrn-1, unc-43, scd-2, arrd-6,
cla-1, unc-58, prhg-1, unc-2, atln-2, tmc-1, rga-6, ccb-1, unc-13, glc-3, gpa-7, H10E21.5, C26D10.6, nssp-70, frm-8, trk-1, DH11.5, dlk-1, ptl-1, T28D6.5, jnk-1, lim-9, kvs-3, egl-2, twk-17,
unc-9, tom-1, plc-1, cest-19, unc-73, slo-1, fmil-1, M03C11.1, aex-3, pde-3, T13H5.1, R13H7.2, nep-26, twk-2, glr-1, glb-25, zfh-2, kcc-2, cmk-1, gpr-158, npr-3, aexr-3, cah-6, apt-9, tbc-16

Gene list: cyclic purine nucleotide metabolic process (GO:0052652)
